# Hennekam Lymphangiectasia-Lymphedema Syndrome 1

Organism: Homo sapiens
Source: Rat Genome Database disease ontology annotations
Evidence codes: IAGP association of genotype and phenotype

Genes annotated directly (2):
- CCBE1 (collagen and calcium binding EGF domains 1): IAGP from ClinVar; IAGP from OMIM; IAGP from ClinVar PMID:16199547; 6 more
- FAT4 (FAT atypical cadherin 4): IAGP from ClinVar PMID:25741868

Identifier: DOID:9003821
Synonyms: HKLLS1
Parent terms: is a Hennekam syndrome
